Relations of Homo sapiens DNER in curated interaction databases, through Pathway Commons

DNER interacts with AP1G1 (HPRD) [PMID 11950833]; NCSTN (IntAct/DIP) [PMID 18942891]; PDLIM7 (IntAct/BioGRID) [PMID 32296183]; PSEN1 (IntAct/DIP) [PMID 18942891]; RSPH1 (IntAct) [PMID 35914814]; TGOLN2 (BioGRID) [PMID 35696571]; TRIM25 (BioGRID) [PMID 29117863]; ZNF24 (IntAct) [PMID 20195357].